GO term: glucose-6-phosphate 1-epimerase activity
Species: Arabidopsis thaliana
Database: Gene Ontology annotations
Description: Catalysis of the reaction: alpha-D-glucose 6-phosphate = beta-D-glucose 6-phosphate.
Identifier: GO:0047938
Synonyms: glucose-6 phosphate 1-epimerase activity
Parent terms: is a racemase and epimerase activity, acting on carbohydrates and derivatives
Aspect: molecular function
Evidence codes: IBA biological aspect of ancestor; IEA electronic annotation

Genes annotated directly (4):
- AT4G23730 (Galactose mutarotase-like superfamily protein): enables, IEA
- AT4G25900 (Galactose mutarotase-like superfamily protein): enables, IEA
- NDF5 (NDH-dependent cyclic electron flow 5): enables, IBA
- PnsB2 (NDH-dependent cyclic electron flow 1): enables, IBA

Genes annotated directly: enables, IEA; IBA (5):
AT3G01590, AT3G61610, AT5G14500, AT5G57330, AT5G66530
